Cell type: Smooth muscle cell, Artery
Species: Mus musculus
Database: CellMarker 2.0
Cell Ontology: CL:0000192
Papers: Arterial Sca1 + Vascular Stem Cells Generate De Novo Smooth Muscle for Artery Repair and Regeneration. Cell stem cell 2019 (PMID 31883835) | KLF4 (Kruppel-Like Factor 4)-Dependent Perivascular Plasticity Contributes to Adipose Tissue inflammation. Arteriosclerosis, thrombosis, and vascular biology 2020 (PMID 33054397) | How Single-Cell Technologies Have Provided New Insights Into Atherosclerosis. Arteriosclerosis, thrombosis, and vascular biology 2022 (PMID 35109673) | Single-Cell Genomics Reveals a Novel Cell State During Smooth Muscle Cell Phenotypic Switching and Potential Therapeutic Targets for Atherosclerosis in Mouse and Human. Circulation 2020 (PMID 32962412)
Tissue: Artery
Condition: normal

Marker genes (6):
- Ighmbp2 (immunoglobulin mu DNA binding protein 2): experiment (PMID 31883835)
- SM-MHC: experiment (PMID 31883835)
- Acta2 (actin alpha 2, smooth muscle, aorta): experiment (PMID 32962412)
- Tagln (transgelin): experiment (PMID 31883835)
- Cnn1 (calponin 1): experiment (PMID 32962412)
- Myh11 (myosin, heavy polypeptide 11, smooth muscle): experiment (PMID 32962412)
